Organism: Homo sapiens
Source: Harmonizome dataset TISSUES Experimental Tissue Protein Expression Evidence Scores
Set type: tissue
Association: protein-tissue associations by integrating evidence from experimental studies
Measurement: association by data aggregation

Genes (109):
TMSB4XP8, TMSB4X, SERPINE2, RTN4, PGAM4, PTX3, RPL39, RPS15A, NPM1, RPL41, LDHA, RPL36A, EEF2, SERPINE1, CCL2, RPL34, RPL32, RPL30, POSTN, TGFBI, RPL27A, PGAM1, EML6, RPLP1, RPLP0,
NUP210L, CCN2, RPS13, RPS11, RPS16, HSPA8, RPS7, RPS6, RPS5, RPS9, RPS8, RPL28, RPL24, RPL27, RPL23, COL3A1, HSPA5, RPS27A, RPS15, RPS19, RPS18, SNX22, VIM, COL1A1, RPS26P6,
RPL17, RPL11, PLEKHA7, SRPX, TPT1, CALM2, RPS28, RPS29, SNX32, CKAP4, OAZ1, RPL8, RPL9, RPL6, RPL4, RPL5, RACK1, RPS23, RPS25, RPS24, ENO1, RPL17P9, RPL18A, MGP, TIMP1,
TUBA1A, YBX1, UBA52, COL1A2, RPL37A, RPS26, FTH1, S100A11, RHOA, RBFOX2, RPL37, P4HB, MYL6, LGALS1, FN1, EIF1, RPS3A, KIF23, CD63, SPARC, EFEMP1, ANXA5, S100A10, B2M, IGFBP7,
H2AZ1, TMSB10, MYL12A, MMP1, FSTL1, UBB, UBC, ANXA1, MYL6B

Gene set: hypocotyl
The part of the axis of a plant embryo or seedling below the cotyledon. (BRENDA Tissue and Enzyme Source Ontology, BTO_0000613)
